Organism: Homo sapiens
Source: Gene Ontology annotations
Aspect: biological process
Evidence codes: IBA biological aspect of ancestor; IDA direct assay

Genes annotated directly (6):
- B3GNT2 (UDP-GlcNAc:betaGal beta-1,3-N-acetylglucosaminyltransferase 2): involved in, IDA PMID:11042166; IDA PMID:18826941; IDA PMID:25279697; IDA PMID:9892646; 1 more
- B3GNT3 (UDP-GlcNAc:betaGal beta-1,3-N-acetylglucosaminyltransferase 3): involved in, IDA PMID:11042166; IBA
- B3GNT4 (UDP-GlcNAc:betaGal beta-1,3-N-acetylglucosaminyltransferase 4): involved in, IDA PMID:11042166; IBA
- B3GNT6 (UDP-GlcNAc:betaGal beta-1,3-N-acetylglucosaminyltransferase 6): involved in, IBA
- B3GNT8 (UDP-GlcNAc:betaGal beta-1,3-N-acetylglucosaminyltransferase 8): involved in, IDA PMID:15620693; IDA PMID:18826941; IBA
- B3GNT9 (UDP-GlcNAc:betaGal beta-1,3-N-acetylglucosaminyltransferase 9): involved in, IBA

Shown not to apply (1):
- B4GAT1 (beta-1,4-glucuronyltransferase 1): involved in, IDA PMID:25279697; IDA PMID:25279699

GO term: poly-N-acetyllactosamine biosynthetic process
The chemical reactions and pathways resulting in the formation of poly-N-acetyllactosamine, a carbohydrate composed of N-acetyllactosamine repeats (Gal-beta-1,4-GlcNAc-beta-1,3)n.
Identifier: GO:0030311
Synonyms: poly-N-acetyllactosamine anabolism; poly-N-acetyllactosamine biosynthesis; poly-N-acetyllactosamine formation; poly-N-acetyllactosamine synthesis
Parent terms: is a aminoglycan biosynthetic process; is a poly-N-acetyllactosamine metabolic process
